GO term: water channel activity
Species: Xenopus tropicalis
Database: Gene Ontology annotations
Description: Enables the energy-independent facilitated diffusion of water through a transmembrane aqueous pore or channel.
Identifier: GO:0015250
Parent terms: is a water transmembrane transporter activity; is a channel activity
Aspect: molecular function
Evidence codes: IBA biological aspect of ancestor; IEA electronic annotation; ISS sequence or structural similarity

Genes annotated directly (4):
- aqp4 (aquaporin 4): enables, IEA; ISS (part of water transport) PMID:29437797; IBA
- aqp8 (aquaporin 8): enables, IEA; IBA
- LOC100487834 (aquaporin-4): enables, IEA; IBA
- XB5993457 (provisional ortholog of aquaporin 4): enables, IEA; IBA

Genes annotated directly: enables, IBA (15):
aqp1, aqp10, aqp11, aqp12a, aqp2, aqp2l, aqp3, aqp5, aqp7, aqp9, LOC100489930, LOC100491830, LOC100497434, LOC101733960, mip
